Relations of Homo sapiens H3-3B in MSigDB transcription factor motif sets, through Pathway Commons

H3-3B has its expression controlled by BACH1; CDC5L; CDX2; CEBPA; CEBPB; CEBPG; EBF2; FOXF2; FOXJ1; FOXN1; FOXO1; FOXO4; GCM1; JUN; LEF1; LHX3; MAX; MAZ; MECOM; MYC; NF1; NFE2L2; NKX2-1; NR3C1; OR5I1.
H3-3B has its expression controlled by PCBP1; PDX1; POU2F1; POU3F1; POU3F2; SMAD1; SOX5; SOX9; TFCP2; ZHX2; ZNF384.